Compound: BM 15766 (sulfate)
Species: Homo sapiens
Database: Probes & Drugs

Targets (4):
- DHCR7 (7-dehydrocholesterol reductase): cellular pActivity 6.3
- EBP (EBP cholestenol delta-isomerase): biochemical pActivity 4.47
- KCNH6 (potassium voltage-gated channel subfamily H member 6): biochemical pActivity 4.78
- SIGMAR1 (sigma receptor chaperone 1): biochemical pActivity 6.17
